mRNA_MSC_19796622
Homo sapiens, Harmonizome dataset ESCAPE Omics Signatures of Genes and Proteins for Stem Cells

Study: PMID:19796622
Set type: PubMedID
Association: gene-PubMedID associations by PubMedID of publication reporting gene signature
Measurement: association by data aggregation

Positive association (640):
AADAT, ABCB11, ABCG1, ABO, ACKR3, ACKR4, ACP4, ACSL5, ACSS1, ACTA1, ACTL7B, ADH4, AFAP1, AK3, ALDH1A1, ALOX12P2, ALPG, ALPK3, AMOT, ANKRD61, ANKS1B, AOC3, AOPEP, AP1M2, AP3B2,
APOF, APP, ARHGAP24, ARHGAP28, ARHGAP8, ARL4C, ARMH1, ARSB, ASAH2, ASCL2, ASPA, ASPRV1, ASTN1, ATP10A, ATP2A1, ATP6V0A4, AURKC, B2M, B3GAT2, BARX2, BCL11B, BIK, BLNK, BMP7, BMPER,
BMPR1B, BNIPL, BRME1, BST2, BTLA, C16orf89, C1orf210, C1R, C3orf80, C6orf141, C8G, C8orf34, CABP4, CABS1, CACNA1G, CACNA2D2, CAMK2A, CAPN5, CARD11, CASP1, CCDC136, CCDC89, CCER2, CCL20, CCL25,
CD109, CD164L2, CD2, CD274, CD79A, CD80, CD96, CDA, CDC42EP5, CDCP1, CDH11, CDHR1, CDK15, CDX2, CDX4, CFAP206, CFAP299, CFAP45, CFC1, CHDH, CHP2, CHRNA1, CHST1, CHTF8, CIDEC,
CITED4, CLDN10, CLDN4, CLDN6, CLEC2D, CLXN, CMAHP, CMPK2, CNKSR3, CNTNAP2, CP, CPLX2, CPLX4, CPVL, CRABP2, CREG2, CRHBP, CRISP1, CSGALNACT1, CSRP1, CTHRC1, CTPS2, CTSK, CUBN, CXCL10,
CXCL11, CYP3A7, CYS1, CYSLTR1, DAB2, DAPK2, DCN, DHRS3, DKK1, DLEU7, DLX6, DMRT1, DMRT3, DNAI7, DNAJC6, DNASE1, DNMT3B, DOC2B, DOK5, DPPA3, DPY19L1, DPYSL3, DRAM1, DSC1, DSG1,
DTX3L, DUSP26, E2F2, EEF2K, EFEMP1, EGR2, EGR4, ELMO1, ELOVL7, EPB41L5, ERAP1, ESRP1, ESRP2, ESX1, ETV2, FABP7, FAM110C, FAM184B, FAM3D, FAM50B, FANK1, FAP, FASLG, FEZF2, FGF18,
FGF20, FGF21, FGF5, FGFBP1, FGFR2, FHL2, FLNC, FMN2, FOXA2, FOXN4, FREM2, FRMD7, FRRS1L, FXYD4, FXYD7, GABRA3, GABRP, GABRR1, GALR2, GATA6, GBP1, GBP2, GBP3, GBP5, GBP6,
GCM2, GDAP1, GFI1B, GGT5, GIMAP1, GJB1, GJB3, GJB5, GLIPR1, GLIPR2, GLOD5, GLS, GLT1D1, GPM6A, GPR20, GPR83, GPX2, GPX6, GRAMD2B, GREM1, GRID2, GRIFIN, GSTM2, GUCY1A1, HAS1,
HBE1, HDC, HECW1, HERC5, HOXB8, HOXC10, HOXC4, HPCAL4, HS6ST1, HS6ST2, HSBP1L1, HSD17B6, HTR5BP, ICAM2, ID1, ID2, ID3, ID4, IDI2, IDO1, IFI16, IFI35, IFIT1, IFIT2, IFNA6,
IGF1, IGF2-AS, IGF2BP1, IGFBP5, IGSF23, IL10RA, IL15, IL15RA, IL17RB, IL18, INAVA, INSL3, IQCF5, IRF1, IRGM, ISG15, ISLR, ITGB8, ITPR2, ITSN1, JAK2, JRKL, KBTBD13, KCNE3, KCNH8,
KCNK1, KCNK6, KCNS1, KHDC1L, KHDC3L, KLB, KLF13, KLHL13, KNG1, KRT16, KRT17, KRT7, KRT79, KRT9, KYNU, LAMTOR2, LDHB, LDHC, LEF1, LEFTY1, LFNG, LGALS12, LGALS2, LHPP, LILRB4,
LIMA1, LIX1, LNX1, LORICRIN, LRATD2, LRRC8C, LRRK2, LRRN4, LSM14B, LTC4S, LURAP1, LURAP1L, LXN, LYPD6, LYPD6B, MAL2, MALT1, MAML2, MAP6, MARVELD2, MATK, MCMDC2, MDFIC, MEOX1, MEOX2,
MESD, METRN, MEX3B, MFSD2A, MGARP, MKX, MMP2, MOB3C, MOBP, MOXD1, MPST, MRPS24, MS4A2, MSC, MSLN, MT4, MTFP1, MUC19, MUCL3, MYH3, MYH8, MYL10, MYL4, MYOM2, NAIP,
NAT2, NCKAP1, NEK5, NEUROG3, NFATC1, NGB, NINL, NKX2-2, NLRP9, NMI, NNMT, NOBOX, NOTUM, NPM3, NRK, NSG2, NSMAF, NTNG2, NTRK3, NXN, NXPH3, OAS1, OC90, OGN, OLIG3,
OR1N2, OR2AG2, OR6P1, OR9A2, OSM, OTOG, OTUD6A, OVOL2, P3H2, PADI3, PAPPA2, PARP12, PARP9, PATJ, PBLD, PCDH18, PCDHA4, PCDHB12, PDE2A, PDE4B, PDE5A, PDGFB, PDGFRA, PDLIM4, PDPN,
PDZD7, PDZK1, PDZRN3, PF4, PHKG1, PHLPP1, PIGT, PIGW, PIRT, PIWIL1, PKIB, PKNOX2, PKP2, PLA2G10, PLA2G12B, PLA2G4A, PLA2G4E, PLA2G5, PLAC1, PLAC8, PLAUR, PLB1, PLBD1, PLCXD1, PLEKHS1,
PLET1, PLXNA4, PNMA8A, POF1B, POU5F1, PPFIA2, PRAG1, PRAMEF12, PRDM1, PRKCG, PRLR, PRM1, PROC, PROM2, PRR19, PRRT3, PRRX1, PRSS22, PRSS47P, PRSS8, PSMB10, PSMB8, PSME2, PSORS1C2, PTGDS,
PTH1R, PXDC1, PYY, RAB19, RAB33A, RAC2, RADX, RAI1, RALY, RAMP2, RARRES1, RASD1, RASGRP1, RASL10A, RASSF4, RBM41, RBM47, REM2, RFX6, RGS1, RGS2, RIBC2, RIMS1, RNF112, RNF122,
RNF151, RNF152, RNF180, RNF182, RNF213, RNF217, RNF39, RPE65, RTL5, RTP4, SAA2, SAA3P, SAAL1, SCG3, SCG5, SCN2B, SCN3A, SEL1L3, SELENOP, SEMA3E, SEMA6A, SERPINA1, SERPINB1, SERTAD4, SESTD1,
SFMBT2, SFRP4, SFRP5, SFTPD, SGCE, SGO2, SH3PXD2A, SH3RF2, SHC3, SHROOM3, SIX3, SLC10A4, SLC13A4, SLC16A10, SLC16A9, SLC18B1, SLC22A4, SLC23A2, SLC25A24, SLC26A9, SLC2A6, SLC38A3, SLC39A10, SLC40A1, SLC41A2,
SLC5A5, SLC60A2, SLC6A7, SLC7A9, SLITRK4, SMIM5, SNAI2, SNORA62, SNPH, SOCS4, SOX1, SOX17, SOX18, SPATA22, SPATS2L, SPHKAP, SPNS2, SPO11, SPON1, SPRR2G, SRGN, ST6GALNAC2, ST8SIA4, STAT4, STC2,
STMN4, STRA6, SULT1C2, SVOPL, SYNJ2, SYNPO2L, SYT1, SYT13, SYT4, SYT5, SYTL2, SYTL3, TAC4, TACSTD2, TANC2, TAPBPL, TASP1, TATDN2, TCEA3, TCEAL5, TCL1A, TDRD5, TFAP2B, TFEC, TGFBR2,
THBS1, TINAGL1, TM4SF5, TMEM100, TMEM116, TMEM130, TMEM184A, TMEM200A, TMEM213, TMEM278, TMEM35A, TMEM45A, TMEM54, TMPRSS4, TMPRSS5, TMT1A, TNNC2, TNNT3, TNP1, TNS4, TPH1, TRIM14, TRIM21, TRIM5, TRIM67,
TRIQK, TRPA1, TRPC6, TRPM6, TTC9B, TTPA, TWIST2, TXN, UBA7, UBE2U, UPK3BL1, URGCP, USP29, VASN, VGLL2, VGLL3, VRTN, VSIR, VWA1, VWA3B, VWA5A, VWA5B1, VWDE, WAS, WDFY4,
WNT3, WNT3A, WNT7B, WNT8A, WT1, XIST, ZC3HAV1L, ZCCHC12, ZDHHC14, ZDHHC19, ZFPM2, ZNF454, ZP3, ZSCAN5B, ZYG11A

Negative association (568):
PAQR6, FAM217A, CUL5, MEIS2, MOCS2, TRIM55, GFRA3, FN3K, AARD, ARMC3, SLC22A16, COTL1, BMP8A, TRIM8, VIL1, TWNK, HORMAD2, NOS1AP, MT-CYB, RPS9, FBP1, AQP9, HOATZ, KCNJ11, ABCB5,
SPAG4, LY6K, SYT10, SAMD11, TBX15, SNX25, SP8, ACSS3, BASP1, ATE1, POU6F2, HOXD11, CCDC148, WNT5A, MYCBP2, TMTC2, STRN, CLDN20, GIP, TBXT, MPPED1, PABPN1L, WNT6, KLK8, C22orf15,
BLK, CCL19, NR2E3, MCC, RNF186, SCAF1, SLC38A5, C17orf67, ETNK2, FNDC7, AKR1E2, SOX21, PDE1C, CPZ, MYCBPAP, ACOX2, NR1I3, CMKLR2, POLD4, CYP19A1, HOXD9, EFCAB8, THRB, CAMK2N1, FLVCR2,
MFRP, LAYN, E2F7, BCORL1, DISP2, SERPINB8, ARL6IP6, ELAPOR2, DEFB119, TXLNB, HOXA1, DTD1, NPVF, SLC35F4, MALAT1, PRM3, FAM217B, PRKG1, PLEKHN1, HTR1B, DGLUCY, PPP1R14D, TBX20, DNM3OS, BOC,
PMCH, EEF1A1, C22orf23, CIMIP2B, ELMOD1, PC, UHMK1, GOLGB1, NCAM1, ATP2B2, TMEM80, OR13G1, HOXD13, BCL6, TRPT1, HUWE1, HOXC12, CACNA1S, MDFI, TLX3, RTF1, TINF2, ANGPTL3, RPSA, COL20A1,
PTPRT, ZHX1, ANKRD44, LOXL4, ALOX12B, SPMIP7, NEBL, PALMD, NMRK2, UNC13D, SVOP, DLEU2, CAGE1, DHH, GSG1, C9orf152, CHRDL1, ZPBP2, CCDC28B, BDH2, IFNB1, LOC102723899, DST, LGR6, CHMP4B,
VIM, SLC9A2, ADAM32, CCDC154, DMRTB1, PLCD4, PKHD1, PODXL2, TMEM89, MYOC, PORCN, OR56B1, ERV3-1, GNG7, PTGER3, C5orf22, NKX2-3, RIC3, LALBA, KIAA1143, KLHL29, ATG4C, LIX1L, KIF17, H6PD,
ONECUT1, C6orf118, SYCP3, SLC2A1, USP9Y, GLIS1, CEP350, LGI4, PTCHD1, AFTPH, DEFA1, PARD3, FLT4, RPS15A, MS4A6A, BMI1, H4C9, NBEAL1, LAPTM5, PDK2, RPS28, STAT5B, PTPRD, DNAH2, MYEF2,
PAX6, TRIM36, RUNX2, DNAJB13, KIAA1549L, ST3GAL6, SYNE1, KIAA0408, SORD, CHRM3, ZDHHC15, DRC3, ABLIM2, NOTCH4, IL6R, COXFA4L2, RPS6KA1, OPRM1, DSCAML1, GDF5, CCDC112, STXBP5L, ART4, ARG2, CYP26B1,
TPSG1, SLC67A1, INS, NAV3, CCER1, TET3, ZC3H6, PBXIP1, ANKRD22, HOXC11, TBX3, ABCA6, RANBP1, PNCK, LRRC28, C1QL1, PRKCH, DRD3, LONRF2, AQP5, GUCY2D, POU6F1, PMFBP1, TAMALIN, MCAM,
FOXC1, TMEM121B, POLR3GL, TCTA, CD22, FBXL7, GML, ELF4, SLC12A8, CHRNG, ARSA, HEXB, OR13D1, PPARA, KCND2, ZG16, CAMK1D, HOXA11-AS, ERMAP, MAPRE3, SOX6, TTN, USP15, TESC, TBC1D21,
WFDC12, CYP27B1, EIF4G3, KLK13, MT-ATP6, SLC35D3, ATP13A4, TLR5, LY6E, ITIH6, CFAP161, BCL11A, RBM20, MAP3K5, OXR1, CPS1, SLC6A1, KCNMB2, CREB3L3, CMTM2, SHANK3, HTR3A, UVSSA, ZRANB1, CFAP68,
NECTIN1, ZSWIM9, SLC8A2, CREB3L1, LOC728763, SHC2, MGLL, ZNRF4, SNN, LMAN2L, SOX5, MSANTD1, A2M, ZC3H12A, DUOX2, ASIP, GATD3, HOXC13, CSMD2, HSPA8, CHAD, STPG3, TPM2, ELP4, H2AC14,
RPL11, MLH3, CLDN23, TMEM217, EBF1, ANKRD42, PTPRU, SAMSN1, NKX6-3, KIFC1, RPS17, MYBPHL, SOCS5, BRDT, C1QTNF5, C1orf146, SCRT2, CCDC15, PCDH8, ABAT, PRIMA1, NCKAP1L, IRX2, HOXD4, UTP14C,
ADAM20, RESP18, F8, NEU2, CD37, RSPH10B2, KCNAB2, TMEM207, SPEN, C5orf46, RPL36AL, KCTD19, HEPH, TAL1, NOVA1, INSM1, HOXD1, ISL1, STYXL1, GJA3, TSSK1B, ITGA8, PRRG4, VAX2, PRSS37,
ROBO3, IL4I1, ABLIM3, CLDN15, HOXB13, PTPRN, DNAJB8, ANKRD6, RPS27A, SRR, PLEKHH1, DDIT3, SPOCK3, ADCY2, C4B, LAMA1, ATP1A4, DISC1, GABBR1, NUPR2, B3GALNT2, THRSP, OTX1, GRIA3, RHBG,
ST8SIA6, CLSPN, PLA2R1, SALL3, MYO3A, CACNA1H, VEGFC, KRTAP5-1, FOXJ1, TNNI3K, SRGAP1, RAPGEF3, ODAD4, KATNIP, TERC, SPACA1, CPA1, UGT1A5, MTCL3, TAL2, KCNA6, ZMAT4, LYL1, SPATA25, C8A,
LAMP2, STK32B, MEIS1, LCTL, TFF3, GFRA1, SRRM3, PADI2, POLN, PTS, REN, FAM221B, ZNF711, PAX7, MFSD12, MT-CO2, HYDIN, ALDH1A3, SMIM24, VSIG2, ACVRL1, HGD, FAM241A, EFHD1, H4C12,
SCGB1C1, WNT2B, HBEGF, MTARC1, NPAS4, VAX1, RFX8, PLA2G2C, TULP1, LHX9, EBF4, GAS5, MYRFL, AADACL2, CDKL3, KLK5, BUD13, PGK2, TTC16, H2AC13, USF2, CCR6, PCDHAC1, ESR1, PLEKHG1,
RNF212, CCDC39, KLK10, CDK5R2, PLCD3, FOXC2, MYMK, CCDC149, PAX8, RPS20, TIPE2, PRSS51, KCNMB1, KRTAP4-4, NOTCH1, SLC18A1, PLA2G4C, PALM2AKAP2, GRB14, SLC52A3, TIE1, KIF26A, KRT75, LGR4, NME1-NME2,
CDKN1C, MT-CO3, MRAS, ZNF318, RPLP2, KIAA0513, BARX1, DHRS2, STOM, CCDC169, TBX18, SLC2A4, TRIM52, CASQ1, RPL8, HECA, FOXG1, PELI3, HSD17B2, OLFML2A, UPF3B, MEGF6, SMARCD3, GPC4, SBK3,
ADRB1, KRT27, CA9, MDK, HSPB1, WDR64, HOXC9, UBR4, CPA5, CTTNBP2, TLE3, ZNF207, H2BC17, FREM3, PTPN20, EPAS1, GUCY1B1, MFNG, RIMBP2, CNNM1, GATA3, MMRN2, GRIN1, OR52R1, SP2,
TMEM178B, DEFA4, PDHX, CACNA2D3, TMIE, TREML1, COL6A2, CD207, GDNF, APOE, ANTXRL, TRARG1, AZIN2, SAMD12, NR1H4, GPR160, UMOD, CFAP77
